Gene set: Multiple Myeloma
Species: Homo sapiens
Database: Enrichr library PhenGenI Association 2021
Set type: genes mapped to variants associated with a trait
Resource: https://www.ncbi.nlm.nih.gov/gap/phegeni

Genes (88):
ACOXL, AKAP7, ANKRD11, ANO5, ARMC9, BAK1, BMF, CA8, CBX7, CCND1, CDCA7, CDH12, CDH13, CEP20, CIB3, CMC1, CMYA5, COTL1P1, COX5BP7, DCC, DIO1, DNAH11, DSEL, DTNB, ELL2,
EOMES, EXOC2, EXOC5, FABP3, FNDC3A, FUNDC2P4, GAPDHP71, GRAMD1B, HERC2, ILF2, IRF4, KIF3C, LCOR, LINC00290, LINC00378, LINC00703, LINC01082, LOC100507377, LOC101928478, LOC400997, LOC90768, LPP, LRRC34, MANCR, MECOM,
MED24, MIR1207, MIR1208, MIR124-1, MIR6774, MSRA, MTX3, MXI1, MYNN, NCAPH2, NCK1, NSG2, NUDT15P1, PCBD1, PDGFB, POLQ, PPP1R3B, PSME2P2, PSORS1C1, PSORS1C2, RNA5SP173, RNA5SP337, RPL31P9, RPL3P3, RPL5P7,
SDHDP3, SERINC2, SP140, TBC1D27P, TERC, TNFRSF13B, TNKS, TOM1, TPM3P7, TUBBP3, ULK4, UNC5B, YWHAQP1
